Organism: Homo sapiens
Source: Enrichr library Rare Diseases GeneRIF ARCHS4 Predictions
Set type: genes associated with a disease
Resource: https://www.ncbi.nlm.nih.gov/gene/about-generif

Genes (200):
ABCC1, AC130709.1, ACIN1, ACSBG2, ACTL7A, ACTL7B, AHCTF1, AKAP4, ALMS1, ANO2, ANTXR1, ARHGAP11A, ASPM, BDKRB2, BOD1L2, BORA, BPIFA3, BRCA2, C10orf62, C20orf173, C21orf140, C2orf78, C3orf22, CABS1, CALR3,
CAPZA3, CCDC188, CCDC54, CCDC9, CCNB2, CDK1, CENPE, CEP152, CEP44, CHRM2, CIP2A, CKAP2, CKAP2L, CKAP5, CLPB, CPAP, CRISP2, CTA-246H3.8, CTC-441N14.4, DCAF1, DDX1, DNAJB8, DRICH1, DUSP21, ECT2,
EMILIN1, FAM187B, FNDC8, FOXL1, FSCB, GADL1, GARIN1B, GARIN3, GARIN5B, GARIN6, GEN1, GIGYF2, GNB3, GOLGA6D, GOLGA6L2, GOLGA6L22, GOLGA6L7, GTF2IP12, GTF2IP20, GTSF1L, H1-7, HAND2, HMGB4, HP1BP3, HSFY1P1,
IMPG2, IQGAP3, IRGC, KCNV2, KIF14, KIF15, KIF18A, KIF20A, KIF23, KIF2B, KIF4A, KPNA2, LELP1, LRRC37A4P, LRRC74A, LRTM3, MARCKS, MIS18BP1, MKI67, MRGPRF, MS4A14, MYH9, NBAS, NCAPD2, NCAPG,
NSUN4, NUF2, NUP98, NUSAP1, ODF1, ODF2, OR11K1P, OR2H1, OR7E104P, PGK2, PHF7, PHOX2A, PRC1, PRM1, PRM2, PRNT, PROCA1, PRR30, RBP3, RGS22, RNF133, RNF148, RNF151, RP11-1023L17.2, RP11-114H24.2,
RP11-1379J22.7, RP11-249L12.1, RP11-266L9.3, RP11-360D2.1, RP11-384K6.6, RP11-404K5.2, RP11-457D20.2, RP11-527L4.9, RP11-566K19.5, RP11-578F21.4, RP11-613H2.1, RP11-798K23.3, RP11-848G14.5, RP11-98J23.1, RP13-254B10.1, RP4-816N1.8, SGO2, SMC2, SMC4, SMC6, SMCP, SOFU1, SORBS3, SOX30, SPACA4,
SPATA3, SPATA31A1, SPATA31A3, SPATA31A5, SPATA31C1, SPATA31C2, SPATA31D1, SPATA31D5P, SPATA31E1, SPATA31F1, SPATA31F2P, SPEM2, SPPL2C, SPZ1, SRRM5, TBATA, TBC1D28, TBC1D2B, TBC1D3F, TCF21, TCP11, TEX44, TEX55, TEX56P, TLX2,
TMCO2, TMCO5B, TMPO, TNP1, TOP2A, TPD52L3, TPPP2, TPX2, TRIM13, TRIM42, TRPA1, TSKS, TSSK2, TSSK3, TSSK6, TTLL8, TXNDC2, U51561.1, UBE2U, UBL4B, UBQLN3, UBQLNL, WEE1, ZDHHC19, ZFAT

Gene set: Intestinal atresia multiple
